Structure: Dd10 neuroblast
Species: Drosophila melanogaster
Database: Alliance of Genome Resources curated wild-type expression
Description: Neuroblast 10 of the dorsal deutocerebrum.
Identifier: FBbt:00005956
Parent terms: is a dorsal deutocerebral neuroblast

Genes expressed here (1):
- tll (tailless): (embryonic stage 11, in situ reporter) PMID:12835380
